Organism: Homo sapiens
Source: miEAA, miRBase Pubmed precursor

microRNAs (36):
- hsa-mir-10b
- hsa-mir-23a
- hsa-mir-29a
- hsa-mir-192
- hsa-mir-141
- hsa-let-7f-2
- hsa-mir-19b-2
- hsa-mir-19b-1
- hsa-mir-320a
- hsa-mir-30a
- hsa-mir-142
- hsa-let-7a-1
- hsa-let-7b
- hsa-mir-16-1
- hsa-mir-16-2
- hsa-let-7f-1
- hsa-mir-15b
- hsa-mir-26a-1
- hsa-mir-200c
- hsa-mir-143
- hsa-let-7a-3
- hsa-mir-194-1
- hsa-mir-24-1
- hsa-mir-27b
- hsa-mir-199b
- hsa-let-7a-2
- hsa-mir-194-2
- hsa-mir-26a-2
- hsa-mir-145
- hsa-mir-24-2
- hsa-let-7c
- hsa-mir-22
- hsa-mir-20a
- hsa-mir-200b
- hsa-mir-26b
- hsa-mir-21

microRNA set: 14573789
